Organism: Drosophila melanogaster
Source: FlyBase phenotype annotations (phenotypic class, or the anatomical structure affected)

Genes whose perturbation gives this phenotype (1):
- da (daughterless): da<5> PMID:11688563

Phenotype: muscle cell of prothoracic ventral transverse muscle 1
Any muscle cell (FBbt:00005074) that is part of some prothoracic ventral transverse muscle 1 (FBbt:00058340).
Identifier: FBbt:00000509
Synonyms: VT1 cell
Parent terms: is a ventral transverse muscle cell; is a hypodermal muscle cell of prothorax; is a larval external muscle cell; part of prothoracic ventral transverse muscle 1
